# Cowpox virus CPXV177 protein (gene: CPXV177 CDS)

Organism: Homo sapiens
Source: Enrichr library Virus-Host PPI P-HIPSTer 2020
Set type: human proteins that interact, or are predicted to interact, with a virus or viral protein
Resource: http://phipster.org/

Genes (176):
A8MT79, ACAN, APP, ARHGEF4, ASGR1, ASGR2, B2M, BAG3, BCAN, CACNA2D4, CCL15, CCL28, CD1C, CD1D, CD207, CD209, CD248, CD302, CD69, CD72, CD8A, CD93, CHODL, CLCA4, CLEC10A,
CLEC12A, CLEC12B, CLEC14A, CLEC17A, CLEC18A, CLEC18B, CLEC18C, CLEC1A, CLEC1B, CLEC2A, CLEC2B, CLEC2D, CLEC2L, CLEC3A, CLEC3B, CLEC4A, CLEC4C, CLEC4D, CLEC4E, CLEC4F, CLEC4G, CLEC4M, CLEC5A, CLEC6A, CLEC7A,
CLEC9A, CNTN5, COL20A1, COL21A1, COL28A1, COLEC10, COLEC11, COLEC12, CRLF1, CSF3R, CTNNB1, CXCL1, DSCAML1, EGFR, ELAVL1, EP300, ESR1, EZR, FCER2, FCGRT, FN1, FREM1, GRB2, HLA-A, HLA-B,
HLA-C, HLA-DMA, HLA-DRA, HLA-DRB1, HLA-E, HLA-F, HLA-G, ICOSLG, IGFN1, IL23R, IL31RA, ITGA1, ITGA10, ITGAD, ITGB7, ITIH5, KIR3DS1, KLRB1, KLRC1, KLRC2, KLRC3, KLRD1, KLRF1, KLRF2, KLRG1,
KLRG2, KLRK1, LILRB1, LY75, MATN1, MATN3, MATN4, MBL2, MR1, MRC1, MRC2, MSN, MYOM3, NCAN, NR3C1, OLR1, PFAS, PKD1, PKD1L2, PKD1L3, PLA2R1, PRG2, PRG3, PSMD4, PTPRF,
PTPRJ, PTPRQ, REG1A, REG1B, REG3A, REG3G, REG4, SELE, SELL, SELP, SFN, SFTPA1, SFTPA2, SRC, STAT1, STAT3, TEK, THBD, TMIGD2, TNR, TP53, TRA, TRB, TTN, TUBA1A,
TUBA1B, TUBA1C, TUBA3C, TUBA4A, TUBA4B, TUBB4B, TYRO3, UBC, UBD, ULBP2, VCAM1, VCAN, VIT, VWA1, VWA2, VWA3A, VWA3B, VWA5B1, VWA7, VWF, YWHAB, YWHAE, YWHAG, YWHAH, YWHAQ,
YWHAZ
